regulation of JUN kinase activity
Homo sapiens, miEAA, miRPathDB GO Biological process mature

microRNAs (7):
- hsa-miR-21-5p
- hsa-miR-187-3p
- hsa-miR-493-3p
- hsa-miR-199a-5p
- hsa-let-7c-3p
- hsa-miR-196b-3p
- hsa-miR-221-3p
